Cell type: nerve, small intestine
Species: Homo sapiens
Database: Human Reference Atlas ASCT+B tables
Located in: Lamina propria/Gut associated lymphoid tissue (GALT); submucosal plexus of Meissner submucosal plexus (Meissners plexus, plexus of the submucosa, plexus submucosus)
Organ: small intestine

Protein markers (3):
CD274 NCAM1 UCHL1
